Gene set: thyroid neoplasm; thyroid neoplasms
Species: Homo sapiens
Database: Harmonizome dataset GAD Gene-Disease Associations
Description: disease cluster belonging to disease group cancer (Genetic Association Database)
Set type: disease
Association: gene-disease associations curated from genetic association studies
Measurement: genetic association by data aggregation from genome-wide association and other genetic association studies

Genes (7):
GSTT1 BRAF XRCC4 GSTM1 GSTP1 LIG4 XRCC5
